# carboxy-terminal domain protein kinase complex

Organism: Homo sapiens
Source: Harmonizome dataset COMPARTMENTS Curated Protein Localization Evidence Scores
Set type: cellular component
Association: protein-cellular component associations by integrating evidence from manual literature curation
Measurement: association by literature curation

A protein complex that phosphorylates amino acid residues of RNA polymerase II C-terminal domain repeats; phosphorylation occurs mainly on Ser2 and Ser5. (Gene Ontology, GO_0032806)

Genes (15):
- CDK9 (cyclin dependent kinase 9)
- CCNT1 (cyclin T1)
- CCNH (cyclin H)
- GTF2H2C (GTF2H2 family member C)
- BRD4 (bromodomain containing 4)
- GTF2H4 (general transcription factor IIH subunit 4)
- GTF2H5 (general transcription factor IIH subunit 5)
- GTF2H1 (general transcription factor IIH subunit 1)
- GTF2H2 (general transcription factor IIH subunit 2)
- GTF2H3 (general transcription factor IIH subunit 3)
- MMS19 (MMS19 cytosolic iron-sulfur assembly component)
- CDK7 (cyclin dependent kinase 7)
- ERCC3 (ERCC excision repair 3, TFIIH core complex helicase subunit)
- ERCC2 (ERCC excision repair 2, TFIIH core complex helicase subunit)
- MNAT1 (MNAT1 component of CDK activating kinase)
